G-protein coupled bile acid receptor 1 (GPBAR1)
Therapeutic Target Database, clinical trial target

Gene: GPBAR1
Synonyms: hGPCR19; hBG37; TGR5; Membrane-type receptor for bile acids; M-BAR; G-protein coupled receptor GPCR19; BG37
Class: GPCR rhodopsin
Function: Bile acid-binding induces its internalization, activation of extracellular signal-regulated kinase and intracellular cAMP production. May be involved in the suppression of macrophage functions by bile acids. Receptor for bile acid.

Drugs by highest clinical status
Phase 1/2: Sodium taurocholate (modulator)
Patented: PMID29649907-Compound-INT767 (agonist); PMID29649907-Compound-8 (agonist)
Preclinical: XL475 (agonist); INT-767
Investigative: INT-777 (agonist); Bile acid (inhibitor)
